Organism: Pseudomonas aeruginosa PAO1
Source: Gene Ontology annotations
Aspect: molecular function
Evidence codes: IEA electronic annotation

Genes annotated directly (1):
- mgtA (Mg(2+) transport ATPase): enables, IEA

GO term: P-type magnesium transporter activity
Enables the transfer of a solute or solutes from one side of a membrane to the other according to the reaction: ATP + H2O + Mg2+(out) = ADP + phosphate + Mg2+(in).
Identifier: GO:0015444
Synonyms: magnesium importing ATPase activity
Parent terms: is a magnesium ion transmembrane transporter activity; is a P-type ion transporter activity; is a ATPase-coupled monoatomic cation transmembrane transporter activity
